NCI-H1734
Homo sapiens, Harmonizome dataset Klijn et al., Nat. Biotechnol., 2015 Cell Line Gene Expression Profiles

disease: adenocarcinoma; non-small cell lung cancer (Cell Line Ontology, CLO_0008015)

Set type: cell line
Association: gene-cell line associations by differential expression of gene across cell lines
Measurement: gene expression by RNA-seq

High expression (619):
IGF2R, ACO1, SEC62, SERINC1, GRIN2D, CDC50A, POLB, HINT3, FAM20A, PLAUR, IKBKB, TGOLN2, FNDC3B, FUCA1, ESYT1, GNL1, ACP2, SAT1, GOLIM4, ZBTB10, BCL3, PVR, MOGS, POU6F1, GINM1,
SLC9D1, SLC39A7, KDELR1, CA11, CEACAM19, GXYLT1, MBTPS1, DCBLD1, RND1, CRTC2, ATP11A, SSC4D, FKRP, GTF2H4, FAT1, PDCD10, NFKBIZ, LPCAT1, NCOA7, ATF7, GPCPD1, SLC39A1, CTDSP2, LOC100652999, SHKBP1,
KPNA4, NFKBIA, BAG6, CLIC1, VWA7, NECTIN2, SEC23A, GPR107, ABCC10, TLK2, MYNN, HMGB3, LEMD2, OSMR, RPS6KA2, PHF1, BET1, METTL1, RAP2A, CDK4, NEU1, GGCX, NUCB1, FUCA2, CTSS,
BTN2A1, PPM1G, MYL6, BRPF3, KLHL5, PITPNC1, CD99L2, CLPTM1, MDC1, CDH24, BRMS1L, MYH9, CCDC97, ZNF526, RIPK1, PRKCI, NEMP1, TPCN1, LRP10, MBIP, HIP1, PRRC2A, GRK5, CDC25B, AHCYL2,
AP2S1, CCDC9, PPIL4, DPY19L4, VEZT, RABAC1, PHC3, CDC42EP3, GPR180, COL2A1, WWC3, ACOT9, MAP3K3, NR1H2, PCYOX1, EFNB3, CHRNB1, ADAM9, C6orf47, SCAF1, ZBTB2, TMEM181, DAP, BCAM, NRM,
CERS2, LOC728613, DPY19L1, PSEN1, IGDCC4, RING1, GBA1LP, SEC61A1, TMEM45B, TOB2P1, MYL6B, TMBIM6, MEIS3, HIVEP2, CENPO, EHD2, PLCB1, TAS1R3, EGLN2, LOC100510710, CDS2, IPO5, BAZ2A, TSPAN31, ECE1,
CPTP, HPSE, C19orf47, DHX36, SUPT5H, DEK, ULBP3, TOP2A, CEMIP, DHX16, PRKAB1, SPRED3, GAREM2, TPX2, LGMN, RBBP9, GBA1, DNAH12, MTCH1, FUT2BP, TMEM63B, ANO6, RAB4B-EGLN2, DOCK5, LLGL1,
CRLF1, CIC, IPO8, PCMT1, FOSL2, ALPK3, SHB, FOXP4, CNPY3, BMAL1, ARID1B, COPA, GSK3A, GDF11, GOLPH3, NCSTN, SLC4A1AP, TMX1, NNT, CNTNAP1, P2RX4, TNFRSF1A, MFSD1, SGSH, ATP2A2,
SMIM13, RRP36, P4HA2, EHBP1L1, MARCHF6, PUSL1, PHLDB3, AP2A1, BCL2L12, EEF1AKMT3, TMSB10, RALGAPA1, CLPTM1L, SAMD4A, NELFE, EIF4G2, PIGG, PLXND1, NAPSA, C6orf89, TEAD2, GPAT4, TMEM106C, JUND, PNKP,
LINC00674, OTULINL, SNTA1, CHCHD7, LAMP3, YIPF3, SLC43A2, MCM8, UBXN2A, ABCC6, STIM1, GCLC, OTULIN, RNF115, NSD3, PAFAH1B3, ZNF641, ICAM1, SOD2, FBXL3, DCBLD2, AHI1, TBCB, ZNF574, APAF1,
VEGFA, B4GALNT3, CFB, KIAA1217, SAE1, RPGRIP1, LTBP4, LAMP1, ZSWIM9, TNFRSF10C, RGL2, ZBTB35, MCFD2, ARF3, SWI5, PRDX4, RRAS, SRD5A1, EXOC7, KIF13A, TOR1B, POLD1, DUSP6, CDC5L, DOCK9,
TPST1, PGBD1, MED13, TPM3, ERLIN2, RPN1, PAF1, WTAP, PTPRG, PRR19, GOPC, ASRGL1, NNT-AS1, QKI, FADS2, TAB2, PIPOX, DNAAF9, NAMPT, MPRIP, TNNT1, TMEM242, SYMPK, ANKRD53, LATS1,
KIFC1, DNAJC1, ATP2C2, AQP3, HTT, H2BC4, TMEM59L, MDK, SKIL, POFUT1, BTBD6, SV2A, ANXA2R, MEA1, NICOL1, DCTN2, BAG4, DEDD2, PRKD2, RALGAPA2, PRPF3, MMGT1, CLSTN3, ADGRG6, CDK2,
NF1, CD55, PITRM1, ATF1, IQGAP3, STRN, CSRNP2, TRIO, TMEM245, MYCBP2, GPANK1, DNAH5, BRD9, TM9SF2, CALM3, GCNT2, MED21, CHD4, TCF20, UGGT2, TRPC1, EXT2, SLC38A12, PITRM1-AS1, FBXO5,
RCN3, TAP2, MICA, ILRUN, PHLDA2, LMTK3, SDF2, YME1L1, BRD2, DDRGK1, NUP62, KLHL15, TAGLN2, LMBRD2, TM9SF1, LETM2, DNAJB5, GALNT10, FAM184B, FAM171A2, ABHD16A, STRIP2, GRAMD1B, COCH, CFL2,
SEMA3A, TLCD2, HSP90AB1, PTPRA, DAXX, SDHAP3, ACAP3, NFKBIL1, BLOC1S5-TXNDC5, PLAG1, OST4, KATNA1, SNAPIN, PRECSIT, MAN2A1, STAU2, SLC17A7, TXNDC5, CPNE5, TMEM14C, EPN1, SCAF11, NECTIN3, HYCC1, ATF6,
ASIC1, ZDHHC14, PLEKHG2, TKTL1, SWAP70, SCNM1, C6orf62, APH1A, ARL6IP5, CCHCR1, RND2, SLC35B2, LRRC34, ARNT, GTPBP2, AP5S1, CREBBP, THYN1, TAOK1, CDYL, DMAC2, TCN2, TRABD2A, UST, TMEM109,
GLMP, STC2, LMAN2L, SMC4, RNF5, TFRC, MAPK14, SNX15, GUSBP1, SERAC1, KCTD6, RETREG3, FAM89B, GALR2, TNFAIP8L2-SCNM1, SMURF2, PPP1CB, H2AZ2, UBR2, TUBB, FBXO30, SENP1, FARP1, CHPF2, NCAPD3,
CD151, MBNL1, LOC100506071, DNAJC3, SCARF1, LEPR, MRPL14, GDPD5, PLD1, LARP4, SMARCC2, FADS1, SGMS2, RPRD2, RNF24, UNC5CL, CDKN1A, SENP2, FLJ22184, CHRD, KPTN, MXRA7, CIT, CACNA1G, P3H4,
RRBP1, NQO2, CYTH2, LOC729603, PLCB2, STXBP5, VEZF1, TRAPPC6B, TNFRSF18, PRC1, KMT2D, RPS6KA3, ITGA7, ZACN, DDX23, YAF2, CD63, DNAH2, DCUN1D2, PPP1R3B, PDE4D, ARRB1, APLP2, SPPL2A, TASOR2,
BRF2, NRP1, MED27, KLF6, DHX8, TMEM214, PLAU, NUMBL, VPS45, PBX2, SAP30L-AS1, TMEM160, IRF3, IMPA1, SC5D, CHRM4, NBPF1, MUC4, MCRS1, TSC22D1-AS1, LOC100506639, BICRA, TNFRSF10B, PPIL1, APMAP,
YY1AP1, VARS1, LMAN1, PRKACA, UPF3A, LRP5, LCK, BAX, CCDC127, TRAM1, DBNL, RACGAP1, CYP27B1, TCF19, FER1L5, MERTK, LSM1, CREB3, DCPH1, ENTREP3, HOOK3, GPR157, HHIPL2, BCAT2, MYO10,
TPMT, UBE2J2, PTPRE, LOC390937, TMED1, METTL2A, B3GLCT, SREBF1, CCT5, CERS5, PPHLN1, NECAB3, B4GALT1, ASF1A, FGFR1OP2, RAB34, SRPK1, ASH1L, CSNK2B, ORMDL2, ITPR1, PLAT, DMWD, DNAJC21, GPR162,
MIR4641, FAM184A, NIPBL, NUDT14, CALU, NFE2L1, TMEM41B, STING1, CSGALNACT1, PLBD2, AAMDC, POC1B, AK1, JAM3, PTPRJ, P4HB, IRGQ, ORAI1, CD46, KIF5B, LOC100294145, TRIP13, SUPT7L, ZNF622, TMUB1,
TBC1D22B, STRN4, DNAJC14, FAM177A1, ERGIC2, ZUP1, CAMSAP1, SLC30A6, TNS2, PAIP1, PPP1R12C, MYO1F, MIR4687, TACC3, SIX5, DMKN, PTP4A1, RBM42, AKT2

Low expression (942):
NDUFB4 WDR5B EFCAB7 TIMMDC1 COA5 RPL35A OMA1 GTF2E1 INMT-MINDY4 LIPT1 FPGT-TNNI3K LRRC58 SNHG21 FPGT UMPS MINDY4 SENP8 RWDD2B ZNF2 MORF4L2-AS1 EFCAB11 MTX2 KATNBL1 RNASEH1-DT CDPF1
MED7 MIX23 ZFP62 NOL10 CDADC1 HOMER2 RABL3 DTWD1 LARS1 AIMP1 MBLAC2 COX18 DPH6 ZCCHC4 SEC22A GCSH METTL5 NME3 MIR922 CASS4 OAF MIR1226 TBCK ARIH2OS SNHG19
STK4-DT THAP4 FDXACB1 TMEM18 KCNRG METTL8 EEF1A1 CMC1 ANGEL2 PARS2 SETDB2 CIMIP7 RCBTB1 RNASEH2B GSK3B LOC220729 SAXO2 AMPD1 LOC283693 VAC14-AS1 NTPCR NIF3L1 KCTD18 DTD2 ZNF354A
TSHZ1 CLINT1 LRCH3 KPNA1 C12orf60 PHOSPHO2 GEMIN8 FARP2 TATDN3 COX17 CATSPERD CPSF3 FAM162A PET100 TMEM186 FH FLJ37201 KRTCAP3 HSPBAP1 ACP1 TAMM41 MOCS3 RBM45 COQ9 PRMT7
RPS7 PHKA2-AS1 ESD PEX11A LINS1 ATG4B NUDT2 PDGFA SCARNA2 PSMC1 FXN SFT2D2 FAM86C1P TERT METTL18 ALDH18A1 SMIM11 RPS4X ZNF18 FYTTD1 INTS6-AS1 GAS6 ARRDC3-AS1 C16orf46 PJVK
VPS36 ADSS2 PGBD4 ABCG5 BCKDHB RNASEH1 TRIM13 PAXIP1-DT C2orf69 ETFBKMT CRADD VCF2 PMS2P4 TRMT1L EBPL EARS2 TCEANC LAMB2P1 MDH1B HEMK1 CRYZL1 C15orf40 PAX6 MIR3654 SATL1
NENF COX20 RCL1 BTNL9 SUCLA2 EAF2 LIAS CLK4 AP4B1-AS1 ZMYM6 AP4B1 KLHL27 PMS2P5 CSTF1 CCDC71 TCTN3 TP53TG5 CCDC15 CMTR2 ERMARD FASTKD2 E2F6 C10orf143 CUEDC2 GFOD2
MRPL30 CEP63 ZNF25 BSX DHRS12 EIF2D QARS TSNAX SNORD12B RANBP10 SNORA68 ACOX3 TRAF3IP3 MKRN2OS ARMC2 GLRX2 PLAC8L1 NSMCE1 SNORD60 ARIH2 DIS3L2 MED18 ETFDH LOC286437 NRAV
MIR3682 CHURC1 COMMD10 RAMAC CTRL TMEM218 ANKZF1 RUBCN DLEU1 PKD1L3 C1orf74 MED4 ZNG1F RNF187 TSEN2 MATK LOC100506473 HSPA12A THUMPD3 SH3YL1 EGLN1 MIPEP PTPN4 ANKRD36BP1 NUDT7
GNRHR SSB OSCP1 USP19 ACBD6 HEXA-AS1 IFT140 CACNA1C NPIPA2 GATB ZC3H14 FBXO22-AS1 FBXO22 RAB41 DHODH ZBTB25 NFS1 PALB2 H2BC12 GRPEL2 GAS6-AS1 INTS6 D2HGDH MTR NPIPA5 STK16
LOC401320 ANKRD37 ZNF691 FBXW9 NDUFAF1 METAP1D OXSM RAD52 CALML4 UTP14A POGLUT1 ACTR5 RPL3 ZNF23 FANK1 ADCY10 IQCB1 GTF2H2 PPCS RPAP1 GTF2H2C_2 POLQ SCLY YWHAQ SNORD6
PMS1 DHFR2 SNORD83A SETD9 NLRC3 NFATC1 HIBCH USP24 HOXC6 XYLB EPB41L4A-AS1 THBS2 DPH5 PTCD2 TUBB1 LRCH1 PLPP6 LOC100507395 SLC25A6 SNORD12C IFT70B APOOL SNHG8 ATP5PO TAPT1-AS1
CAB39L NIT2 OSER1-DT CFAP68 RAE1 QRICH1 DLEU2 AMZ2P1 RPS25 KYAT3 DARS2 MFF ZNF354B LY6E SAMM50 ZNF407-AS1 DTYMK RNA28S5 DENND2C ADPRM TRMT5 GPX1 SDHAF4 TIMM8A MTIF2
PLCG2 SNORA70 DNAJB7 RPS15A THAP11 WDR3 SLC5A4 NHP2 SLC25A53 HNRNPU SCYL3 MIR1204 ANKRD16 SNORA24 TTC41P SLC7A5P1 ARL15 GAS5-AS1 WHAMM PSMD10 FOXP3 RPS14 ING5 HOXA3 RPS17
FAN1 LRRC23 HARBI1 SEPSECS-DT TRAPPC8 RSPO1 MACROH2A1 LOC100129550 FOXO3 SYP MCTS1 TMEM254 TMEM183BP VAC14 HEMK2 ZNF101 MTG2 COPS7A IDH1-AS1 RMDN1 KPNA3 ING4 PIH1D2 FTX USP27X-DT
FLJ42351 SLC7A5 ZNF248 ZBTB14 AAR2 MIR3620 CYB5D1 CAPS WDFY1 SS18L1 SEPSECS PDPR CSKMT HSPA9 PHKA2 LOC100505771 IMPDH2 ALX3 KCNE2 C21orf58 RRAGB XPNPEP3 EIF2S2 SETD6 LINC01061
KDM4C APH1B FARSB SNRNP35 SPRYD7 HDAC8 TYSND1 AFG1L NICN1 STK11IP SNORA23 FAM114A2 SNORA50C TTC21A SNHG11 UQCRC2 GDF9 NDUFA10 PSTPIP1 PRELID3B HPS4 RPS8 C1QL3 TRAPPC2L IFT43
LOC100288842 EEF2KMT CWC27 MRPS16 LOC644936 ATP5MC1 FLJ37035 COA4 TOLLIP-DT PTGR3 B9D1 GPATCH2 PUM3 MTRES1 SETD4 DDX59 AMT ZNF624 PGBD2 AMOT ZNF232 PKD1L2 GIN1 IFT172 OLA1
LOC100506354 DBT ACADSB LOC100287896 NUDCD2 IARS2 QRSL1 ZBED8 DNM1L ZNF500 FGF18 RASGRP4 THG1L ZSCAN20 ITGB3BP MOB4 RLIM PIGP SDCCAG8 AURKAP1 LOC389831 LRP2BP BAMBI UBR3 SNORD49B
ZNF275 SLC5A2 ASMTL SLC12A2-DT GID8 ADPRS CCT6B SPHAR IFT38 MRPS27 GET3 COQ7 DLEU2L RPL31 FBXO24 HDLBP TMEM183A KTN1-AS1 SOCS2 RPL37A RAB28 OSGEPL1 SNHG9 MRPS14 KCTD3
DALRD3 RPL36A-HNRNPH2 PGBD3 LOC256880 SKIC8 CFAP126 ACO2 SYCE2 WBP11P1 UQCC4 CCSAP UNC50 IMMP2L PAFAH2 NUDT15 KLLN CBR4 NR2F2 ADCK1 CIAO3 ZNF341 MIR590 RASA3 CLHC1 PPIL6
NRIP2 NDUFV2 GEMIN8P4 DNAJC24 MRPL24 GTF2IRD2P1 GNPAT TAFAZZIN H2BC8 SCARNA15 SNORA73B NUP35 PELI3 CENPS-CORT HGD LOC257396 RARB DELE1 SRSF6 WDR12 TTC19 ZNF688 KIAA1143 MXD3 NDUFA9
P2RY11 SNORD21 NUP50-DT KCTD15 RPL39 GNAT2 TSNARE1 MMADHC ABHD14B TMEM134 TMEM177 HEATR1 RPL15 SPG11 COL5A2 DUS2 GABPB1-IT1 SNORD46 ID2-AS1 STX16-NPEPL1 SMG1P7 PLCH2 ZAN KRT10-AS1 DNPEP
CDC25A ALG10 SNORD63 ALG13 NELFCD RBM39 UROS STK25 ARL14EP GLI4 ZFR2 SIGLEC10 THOC3 ZNF519 WDR89 YARS2 STPG4 RPL10 PRKAR1B MRPS9 EIF4E SLC38A6 DYRK4 CCDC159 SNORA41
MND1 MEIOB RHOA IREB2 LOC100505942 ATP5MC3 CFAP96 CFAP36 GNB1L TTC12 LEAP2 LOC100506674 SNORA69 ZSWIM1 OSER1 TRMT2B ZNF830 LOC283922 PRKAG1 RPL5 RPL36A ZC3H13 RARS1 VDAC1 AK3
HYAL3 WFS1 WDR73 PCMTD2 COL5A3 UBASH3B LAP3 STRADB CDC37L1 KNOP1 APOM MRRF ZNG1B GRIP1 QDPR COQ3 CPT2 CCNT2-AS1 RABL2A SMG1P2 PDK1 SPAG17 TAF9 KDM4A-AS1 LOC100291105
INE2 PIGU CASC2 NR2C2AP C1orf174 SNORD38A ZSCAN32 EOLA2 SNORD83B STX16 SDHB SIRPA GRK6 SPDYE3 UBE2F-SCLY ANGPTL6 BCS1L CIAO1 ENDOV RAB4A ZFYVE9 MUTYH CHCHD6 TIMM17A PPP1R7
STK36 RPL11 TCEANC2 TTC8 DDX51 SNORA64 LOC100506321 DDX28 TMLHE PRPF6 ZBED5-AS1 LOC100506562 MTERF3 FBXL4 TCFL5 TBCE CSE1L LOC100289361 RTF2 PIK3C2B SIAE ABCB10 HNRNPH2 CDKL3 C1orf162
BRCC3 FKBP4 DUSP28 BCL6B BORCS5 SNORA7A CCDC93 ECT2L TIGAR DICER1-AS1 SNRPE ZNF213-AS1 MTCP1 AFG3L2 ATF4 LOC100506276 UBXN11 GTPBP6 NPM1 TBCCD1 MIR4271 SMPD3 UTP15 IQCK SSR4
MAP3K20-AS1 UFSP1 BCL2L15 RPL36 DPCD CXorf38 TMEM116 EIF4EBP3 ELP4 RAB9A FANCF MAIP1 AMN1 ACAD10 SSU72 NPIPA1 TMEM240 MIR4723 RPL13 ERI2 RBM12 OSCAR MPV17 TOMM34 EIPR1
C3orf62 LOC100507634 NUDT13 PHB2 SNORA57 UPRT RBM18 DBIL5P KICS2 DNAL4 LOC100506325 H4C5 GSS ABHD17B KDM8 SNORA60 USP6 ZFPM1 MACIR ZNF32 NORAD COX15 BLOC1S4 LOC100505932 MRPS15
CENPS PPP1R3D PCSK6 TMC3 AUTS2 SDHD CDH4 BBS12 SIKE1 TIPRL TXLNG TP53RK LINC01560 SYNJ2BP-COX16 ID2 AARS1 KCNJ13 SNORA13 DHPS CA9 USP2-AS1 MRPL39 SCAMP1-AS1 LZIC NDUFAF2
KLHL12 SNORD24 GARS1 DDX6 PLGRKT CRBN DHX35 STARD5 TMEM126A FANCD2OS HSPA1L MTM1 NDUFB3 RABL2B SERHL SNHG3 MMAA VMA21 ZNF280D SNORA62 KLHL20 LOC100272217 SRI LONP2 LAS1L
GJA9 NOC3L NPIPA3 USP16 HACL2 ZNF84 MRPL37 COL18A1 NUDT6 LHX4 TMEM209 C11orf65 CNOT6L MTIF3 RPS3A CA5B RAB22A NDUFS1 TXNRD3 PNPLA3 SLC35D4 MIR4321 SNORD76 NFYC-AS1 UCHL5
ZNF391 DFFB SUGT1 PLCD4 SNORD75 DNAJC11 HSD17B4 ARV1 GRAMD2A C16orf95 ERI3 FRAT2 AMER1 PAQR7 IMP4 TCP11L2 PIGV ARFRP1 NDUFAF4 LOC100506753 TAB3 NRN1L FGGY MIR186 SCAND1
TRIP6 EPRS1 SCAND2P COX7A2 RAD17 COP1 MORN3 ATP5PF ALKBH2 MUC12 COX16 CTAGE7P USP50 NIFK-AS1 KARS1 SNORA71B IFT27 STKLD1 PMS2 MIR1307 MIR4700 HACD2 IQCH-AS1 SNORD139 LOC399491
LYRM9 LOC441124 SMAD5 AAMP MYH3 CCDC171 GEMIN5 THAP3 DCAF17 TSNAXIP1 MRPL44 BBS4 ERCC4 PPIF ZNF514 FERMT3 LOC283038 TSSK2 SCRN2 MRPS2 TIMM8B PSMD14 INTS2 SNU13 CMC4
FNDC3A ALG11 LOC100506302 UBL7-DT NUDT12 LOC100507316 KMT2E-AS1 ILF3-DT SATB2 IMPACT NCKAP1L NDUFC1 RPL26 LIPT2 CNBD2 ZNRF3
